ZNF687 (zinc finger protein 687)
Homo sapiens, ChEA3, ARCHS4 co-expression library

Content: the 300 genes whose expression follows the factor's most closely across public RNA-seq samples

Co-expressed genes (300):
CSNK1D PCNX3 DCAF15 DNM2 SMARCD2 PRRC2A ZNF646 GNB2 MAP3K11 ZBTB7B RAVER1 FBRS HNRNPUL1 BRD2 NACC1 KMT2D PRR12 AKT1 SYMPK SRCAP ANAPC2 TNRC18 HCFC1 CIC MARK2
MED25 RNF40 APH1A SF3A2 MAZ SF1 ZNF512B ERF PREX1 INTS1 INPPL1 SMG5 GRK6 RARA ZNF865 BCL9L PKN1 SBNO2 OGFR AP5B1 PIEZO1 TYK2 U2AF2 UPF1 GRK2
CRTC2 KMT2B PBX2 RAB35 TRAF7 SEC16A DENND4B NBEAL2 SCRIB RNF44 TRAF4 PRKCSH EEF2 ZNF598 SLC12A9 STRN4 HNRNPL KDM5C FBXL19 ULK1 GIGYF1 MOGS PPP6R1 SETD1A EME2
MTA1 TMEM259 MID1IP1 SMCR8 RECQL4 MTA2 POM121 GMIP DOT1L ARHGDIA REXO1 TRABD BAG6 TAOK2 CLASRP CHERP NDOR1 PACS1 KDM2A RXRA MBOAT7 NUP210 TMC6 CSK N4BP3
ARRDC1 GTPBP1 RABL6 FBRSL1 FMNL1 FZR1 MGRN1 TRIM28 GRINA STK11 TLE3 ATG2A SREBF1 SIPA1 PPP1R9B ATXN2L SRRM2 SF3A1 PRKD2 IRF2BP1 ZNF217 CORO7 ACIN1 ZNF467 SACK1H
AP1B1 MAML1 ZNF787 ELF4 DHX34 NOP9 ATXN7L3 SUPT6H TRIM25 CPSF7 ILF3 CAPN15 UBTF ADAR USP19 SF3B4 SLC2A4RG LRP10 DUS1L MIDN RIN3 PIP5K1A LRCH4 EPN1 CSNK1G2
LRFN4 RHOT2 SHKBP1 MCL1 SH3GLB2 TELO2 SSH3 TBC1D10B CARM1 ZNF276 WAS ATP13A1 ARRB2 IMPDH1 CPSF1 TKT SCAF1 BCAS3 CNOT3 HSF1 PTPA CDT1 BTBD2 LIMD2 RNF166
CCDC88B ARAP1 WDTC1 USP32 ENSA MEF2D SH3BP1 GCN1 DHX37 GGA3 WASH6P ARHGAP4 PRRC2B RAI1 GAK DAZAP1 ZNF768 ZDHHC18 FUS VASP RPS2P5 GATA3 ARHGAP45 CLCN7 NADK
RAB5C GATAD2A PITPNM1 XPO6 REPIN1 PYGO2 ARHGEF1 CERS2 HDAC10 NPLOC4 EML3 LDB1 TCIRG1 NCOR2 INO80E SEPTIN9 PFKL SART1 ARHGEF2 FAM53B MYO9B MBD6 PKD1P1 RNF31 SLC38A10
EFHD2 ST3GAL2 ANKRD52 TBC1D9B RAB1B SBF1 NELFB GAA PSD4 BAZ2A ABCA7 GTF3C1 AP5Z1 SMAP2 TSC2 CCDC71 H1-10 RAPGEF1 DOK3 UBA1 G6PD UBALD1 RAB43 XAB2 HDGF
SRRT MYO1F CENPB NPEPL1 NOP53 XRCC3 KLF16 MAP3K3 LENG8 GNAI2 TONSL MOB3A MKNK2 HELZ2 POLE LLGL2 NEURL4 MED15 CYBA ELL PGAP6 CCDC85C PAK4 ITPK1 SZRD1
RPTOR LEMD2 EPHB4 CLPTM1 LSP1 CABIN1 HGS PXN HNRNPUL2-BSCL2 STK10 SNRNP70 GPSM3 ADAM8 ADGRE5 SUN2 CYTH4 SCYL1 ERGIC1 CACTIN DDX54 FPR1 RCC2 TEPSIN ARHGAP27 CBX4
